microRNA set: mitotic cell cycle (GO:0000278)
Species: Rattus norvegicus
Database: miEAA, GO Annotations indirect mature

microRNAs (6):
rno-miR-195-5p, rno-miR-1-3p, rno-miR-16-5p, rno-miR-133a-5p, rno-miR-34a-5p, rno-miR-15b-5p
